Organism: Homo sapiens
Source: ChEA3 tissue library, endocrine glands
Content: genes co-expressed with the factor in samples of this tissue

Co-expressed genes (300):
SAXO1, LRRC53, BPIFA4P, HNRNPCL3, CYCSP26, OR10AE3P, ANKRD34C, RP11-259G18.1, RP11-554D15.2, AC003002.4, CRCT1, SETP3, GTF2F2P2, GNAT2, SUPT20HL1, FCF1P1, HNRNPCL4, AC067940.1, AC026954.6, RP11-720N19.1, BCRP8, ZNRF2P3, LONRF2P2, OR2K2, FAM74A3,
AC011295.1, CH17-124M20.1, MAB21L1, TLK1P1, PITX2, TGM7, SOX21, H2AC10P, RP11-54F2.1, DIPK1C, MYADML2, TMPRSS5, PPDPFL, APOA5, RP11-382B18.3, AL022578.1, CLCA1, DEFA4, SGCG, TRAV10, PXT1, AC005077.8, TMPRSS11E, ROPN1, SOX2,
RP11-475E11.9, KLF1, CERS3, RP11-343C2.10, RP11-311D14.1, RP4-614C10.1, ZNF324B, RP11-797J4.1, FXYD3, PMS2P7, HRCT1, TRBV10-3, RP11-336N8.3, HSD11B1, BTBD10P2, SOX3, RBM14-RBM4, KLHL38, RP11-573M3.3, CLC, RP11-90E9.1, TREHP1, APOA4, FOXA1, H3-7,
FBXO39, SMR3B, RPL12P2, HDC, RP4-791K14.2, CTD-2006C1.13, BNIP3P39, FXYD1, ANKRD34A, ADRB2, TRIM80P, RNF39, RP11-211G3.2, TNMD, RFESD, MYPN, PCDHB6, AC003002.6, SOX10, H3C6, HMGB3P22, TULP1, LNP1, U91328.2, H2BC20P,
CTD-3222D19.2, TFAP2B, TRAV26-2, PACSIN1, ANKRD36BP1, CDC42P1, CTD-2224J9.8, SUMO2P17, CAPNS2, RPS6P7, LRRC14B, GSC, C12orf42, TRAV4, SMPX, RP11-540D14.8, ENPP7P2, VN1R83P, AC004076.9, AC008694.3, KRT6B, UCP3, SPRR3, RP11-3K24.3, AC092570.3,
RP11-578F21.1, EGFLAM, C2CD4B, PACSIN3, PMS2CL, PMS2P2, ABRA, LOC100421166, CIMAP1A, DNAJB4, FP325317.1, SLC26A3, MTCO1P48, ASB2, RAB4B-EGLN2, AC008268.2, LIN28AP1, RTL1, ADGRF3, RP11-195F19.5, SDR16C5, NKX2-3, AL590762.11, CACNG1, SEPTIN7P9,
PAX7, ADRB1, CH17-270A2.2, AKR7A3, RP11-383G6.4, UBTFL8, NPM1P24, NANOGNBP2, CAV3, PKDREJ, HELQ, ASPN, H3C11, ITPRID1, CHRNG, PCARE, SLU7, BEST3, ZGPAT, ANKRD2, TRIM13, ZBED8, AC099535.4, GCOM1, AC069368.3,
H4C16, WRAP53, PON3, CTD-2554C21.1, C6orf52, H2AC12, SDR42E2, PRPF3, RTL3, ELF5, TRAF6, SALL4P7, ABCB5, PMS2P1, ADCYAP1R1, MFSD8, CCT6B, ADCYAP1, H2BC16P, ING1, RP11-268I9.1, SMTNL2, ZNF8-ERVK3-1, APOBEC2, TBC1D23,
MAGED4, ZC3H11B, CCR10, WNT2, NAP1L1P2, SLC39A2, CSF3, ALDOB, RP11-723O4.6, CTC-441N14.4, C19orf81, ANKRD35, DBP, CDH15, RPS2P45, ATF1, SNHG33, CRYBB3, CLDND2, CEP83, MESTP1, RP11-210N13.1, NTF4, ZIC4, NPPC,
MUC7, ARHGAP11B, HES1, PUS1, NPM1P14, TCF15, RP11-763B22.7, TMEM121B, TUBA5P, SLC10A1, MLIP, METTL1, H2BC7, F2, KERA, TLE4, HOXC9, TMEM69, HSD3BP5, H2BC21, HCRTR1, ANGPTL7, ZNF474, ABCF3, CAPN6,
MYOZ2, PDE4D, RP11-849F2.7, PKDCC, AL358113.1, PALMD, PPP1R3D, MFRP, OR13E1P, HNRNPA1P69, ASB5, AC000078.5, CCNK, LMOD2, CHEK2P2, CYP19A1, POU5F1P3, H2BC15, GJA1P1, ICOS, RPL32P3, DNAJB12, AC018755.18, RBFOX1, CNOT4,
EAPP, OLFM4, CTB-52I2.4, RBAK-RBAKDN, ZNF610, TRAT1, CILP, CNTN1, ZNF586, RP3-472M2.2, CHUK, EEF1A1P2, EIF1AX, FCGR2A, IL32, PROCA1, CDKL1, RP11-864I4.1, H2BC6, BMP4, PLIN5, PRMT1P1, RHCG, MFAP5, KLF9

Transcription factor: HOXA13 (homeobox A13)
